STAT3
Homo sapiens, miEAA, NPInter precursor

microRNAs (6):
hsa-mir-320a hsa-mir-206 hsa-mir-150 hsa-mir-421 hsa-mir-181c hsa-mir-181d
